# receptor tyrosine kinase binding

Organism: Homo sapiens
Source: Gene Ontology annotations
Aspect: molecular function
Evidence codes: IBA biological aspect of ancestor; IDA direct assay; IEA electronic annotation; IMP mutant phenotype; IPI physical interaction; ISS sequence or structural similarity; NAS non-traceable author statement; TAS traceable author statement

Binding to a receptor that possesses protein tyrosine kinase activity.

Genes annotated directly (42):
- RACK1 (receptor for activated C kinase 1): enables, IDA PMID:9584165
- GAS6 (growth arrest specific 6): enables, IPI with TYRO3 PMID:7634325
- ARHGEF16 (Rho guanine nucleotide exchange factor 16): enables, IPI with EPHA2 PMID:20679435
- MAP3K7 (mitogen-activated protein kinase kinase kinase 7): enables, IPI with ROR2 PMID:18762249; IEA
- ACP4 (acid phosphatase 4): enables, IDA PMID:15219672; IBA
- SHC4 (SHC adaptor protein 4): enables, IBA; IEA
- RNF41 (ring finger protein 41): enables, IPI with ERBB3 PMID:27353365
- DOCK4 (dedicator of cytokinesis 4): enables, IPI with EPHA2 PMID:20679435
- SQSTM1 (sequestosome 1): enables, TAS PMID:8650207
- PITPNM3 (PITPNM family member 3): enables, IMP (has input PTK2B) PMID:10022914
- FIZ1 (FLT3 interacting zinc finger 1): enables, ISS; IEA
- ITGAX (integrin subunit alpha X): enables, IPI with KDR PMID:30873824
- NRG3 (neuregulin 3): enables, NAS PMID:9275162
- ALKAL2 (ALK and LTK ligand 2): enables, IDA PMID:26418745; IEA; IBA
- GFRAL (GDNF family receptor alpha like): enables, IPI with RET PMID:28846097; IPI with RET PMID:28846099; IPI with RET PMID:28953886; IEA
- MST1 (macrophage stimulating 1): enables, IDA PMID:22087277; IEA; IBA
- NCK1 (NCK adaptor protein 1): enables, IPI with EPHA2 PMID:23358419; IBA
- PTPN14 (protein tyrosine phosphatase non-receptor type 14): enables, IPI with FLT4 PMID:20826270
- PCNA (proliferating cell nuclear antigen): enables, IPI with EGFR PMID:17115032
- PTPN11 (protein tyrosine phosphatase non-receptor type 11): enables, IBA; IEA
- DUSP3 (dual specificity phosphatase 3): enables, IPI with EGFR PMID:28759036
- NRG1 (neuregulin 1): enables, NAS PMID:1348215; NAS PMID:1350381
- PITPNM1 (phosphatidylinositol transfer protein membrane associated 1): enables, IMP (has input PTK2B) PMID:10022914; IEA
- PTPN2 (protein tyrosine phosphatase non-receptor type 2): enables, IPI with MET PMID:18819921; IEA
- SHC1 (SHC adaptor protein 1): enables, IBA; IEA
- PIK3R2 (phosphoinositide-3-kinase regulatory subunit 2): enables, IPI with TYRO3 PMID:10627473
- GRB14 (growth factor receptor bound protein 14): enables, IPI with INSR PMID:16246733
- PTPN1 (protein tyrosine phosphatase non-receptor type 1): enables, IPI with MET PMID:18819921; IEA
- ERBB2 (erb-b2 receptor tyrosine kinase 2): enables, IPI with ERBB2 PMID:7556068
- DGKQ (diacylglycerol kinase theta): enables, IPI with EGFR PMID:22732145
- TOB1 (transducer of ERBB2, 1): enables, IDA PMID:8632892
- ELMO2 (engulfment and cell motility 2): enables, IPI with EPHA2 PMID:20679435
- CPNE3 (copine 3): enables, IPI with ERBB2 PMID:20010870; IBA
- ANGPT4 (angiopoietin 4): enables, IDA PMID:10051567; IBA
- HYAL2 (hyaluronidase 2): enables, IPI with MST1R PMID:12676986
- SOCS5 (suppressor of cytokine signaling 5): enables, IPI with EGFR PMID:15590694
- ANGPT2 (angiopoietin 2): enables, IPI with TEK PMID:19922791; IBA
- ALKAL1 (ALK and LTK ligand 1): enables, IDA PMID:26418745; IEA; IBA
- TP53 (tumor protein p53): enables, IPI with NTRK3 PMID:23027130
- LRP4 (LDL receptor related protein 4): enables, ISS; IEA
- ANGPT1 (angiopoietin 1): enables, IPI with TEK PMID:19922791; IPI with TEK PMID:8980223; IBA
- PITPNM2 (phosphatidylinositol transfer protein membrane associated 2): enables, IMP (has input PTK2B) PMID:10022914; IEA

Genes annotated directly: enables, IBA (11):
CBL CBLB CBLC CRK CRKL FLT3LG GRAPL MST1L NCK2 SHC2 SHC3

Genes annotated directly: enables, IEA (13):
ARTN, CADM4, CD2, DAZAP2, EIF3A, FNTA, GDNF, MYOC, NRTN, PSPN, STAP1, YWHAG, ZPR1

Further genes annotated to more specific terms (16):
- TRAT1 (T cell receptor associated transmembrane adaptor 1)
- IRS4 (insulin receptor substrate 4)
- SH2B3 (SH2B adaptor protein 3)
- GAB4 (GRB2 associated binding protein family member 4)
- PIK3R1 (phosphoinositide-3-kinase regulatory subunit 1)
- DOK2 (docking protein 2)
- SH2B2 (SH2B adaptor protein 2)
- BLNK (B cell linker)
- FRS2 (fibroblast growth factor receptor substrate 2)
- GAB2 (GRB2 associated binding protein 2)
- TRADD (TNFRSF1A associated via death domain)
- FRS3 (fibroblast growth factor receptor substrate 3)
- IRS1 (insulin receptor substrate 1)
- IRS2 (insulin receptor substrate 2)
- GRB2 (growth factor receptor bound protein 2)
- SH2B1 (SH2B adaptor protein 1)

Identifier: GO:0030971
Parent terms: is a signaling receptor binding; is a protein tyrosine kinase binding
Child terms with annotated genes: transmembrane receptor protein tyrosine kinase adaptor activity (18)
